GO term: C-X3-C chemokine receptor activity
Species: Bos taurus
Database: Gene Ontology annotations
Description: Combining with a C-X3-C chemokine and transmitting the signal from one side of the membrane to the other to initiate a change in cell activity. A C-X3-C chemokine has three amino acids between the first two cysteines of the characteristic four-cysteine motif.
Identifier: GO:0016495
Parent terms: is a chemokine receptor activity
Aspect: molecular function
Evidence codes: IEA electronic annotation

Genes annotated directly (1):
- CX3CR1 (C-X3-C motif chemokine receptor 1): enables, IEA
